DG(16:0/0:0/18:3n6)
Homo sapiens, Harmonizome dataset HMDB Metabolites of Enzymes

Link: http://www.hmdb.ca/metabolites/HMDB56023
Set type: metabolite
Association: protein-metabolite associations by manual literature curation
Measurement: association by literature curation

Genes (108):
- AGK (acylglycerol kinase)
- AKAP13 (A-kinase anchoring protein 13)
- ARAF (A-Raf proto-oncogene, serine/threonine kinase)
- ARHGAP29 (Rho GTPase activating protein 29)
- ARHGAP45 (Rho GTPase activating protein 45)
- ARHGEF2 (Rho/Rac guanine nucleotide exchange factor 2)
- ARHGEF28 (Rho guanine nucleotide exchange factor 28)
- AWAT1 (acyl-CoA wax alcohol acyltransferase 1)
- AWAT2 (acyl-CoA wax alcohol acyltransferase 2)
- BRAF (B-Raf proto-oncogene, serine/threonine kinase)
- CDC42BPA (CDC42 binding protein kinase alpha)
- CDC42BPB (CDC42 binding protein kinase beta)
- CDC42BPG (CDC42 binding protein kinase gamma)
- CDIPT (CDP-diacylglycerol--inositol 3-phosphatidyltransferase)
- CDS1 (CDP-diacylglycerol synthase 1)
- CDS2 (CDP-diacylglycerol synthase 2)
- CEL (carboxyl ester lipase)
- CHPT1 (choline phosphotransferase 1)
- CIT (citron rho-interacting serine/threonine kinase)
- DAGLA (diacylglycerol lipase alpha)
- DAGLB (diacylglycerol lipase beta)
- DEF8 (differentially expressed in FDCP 8 homolog)
- DGAT1 (diacylglycerol O-acyltransferase 1)
- DGAT2 (diacylglycerol O-acyltransferase 2)
- DGAT2L6 (diacylglycerol O-acyltransferase 2 like 6)
- DGKA (diacylglycerol kinase alpha)
- DGKB (diacylglycerol kinase beta)
- DGKD (diacylglycerol kinase delta)
- DGKE (diacylglycerol kinase epsilon)
- DGKG (diacylglycerol kinase gamma)
- DGKH (diacylglycerol kinase eta)
- DGKI (diacylglycerol kinase iota)
- DGKK (diacylglycerol kinase kappa)
- DGKQ (diacylglycerol kinase theta)
- GAL3ST1 (galactose-3-O-sulfotransferase 1)
- GMIP (GEM interacting protein)
- KSR1 (kinase suppressor of ras 1)
- KSR2 (kinase suppressor of ras 2)
- LIPC (lipase C, hepatic type)
- LIPE (lipase E, hormone sensitive type)
- LIPF (lipase F, gastric type)
- LIPG (lipase G, endothelial type)
- LPL (lipoprotein lipase)
- MOGAT1 (monoacylglycerol O-acyltransferase 1)
- MOGAT2 (monoacylglycerol O-acyltransferase 2)
- MOGAT3 (monoacylglycerol O-acyltransferase 3)
- MYO9B (myosin IXB)
- PCYT1A (phosphate cytidylyltransferase 1A, choline)
- PGS1 (phosphatidylglycerophosphate synthase 1)
- PITPNM1 (phosphatidylinositol transfer protein membrane associated 1)
- PLCB1 (phospholipase C beta 1)
- PLCB2 (phospholipase C beta 2)
- PLCB3 (phospholipase C beta 3)
- PLCB4 (phospholipase C beta 4)
- PLCD1 (phospholipase C delta 1)
- PLCD3 (phospholipase C delta 3)
- PLCD4 (phospholipase C delta 4)
- PLCE1 (phospholipase C epsilon 1)
- PLCG1 (phospholipase C gamma 1)
- PLCG2 (phospholipase C gamma 2)
- PLCH1 (phospholipase C eta 1)
- PLCH2 (phospholipase C eta 2)
- PLCZ1 (phospholipase C zeta 1)
- PLEKHM1 (pleckstrin homology and RUN domain containing M1)
- PLEKHM3 (pleckstrin homology domain containing M3)
- PLPP1 (phospholipid phosphatase 1)
- PLPP2 (phospholipid phosphatase 2)
- PLPP3 (phospholipid phosphatase 3)
- PNLIP (pancreatic lipase)
- PNLIPRP1 (pancreatic lipase related protein 1)
- PNLIPRP2 (pancreatic lipase related protein 2 (gene/pseudogene))
- PNLIPRP3 (pancreatic lipase related protein 3)
- PNPLA2 (patatin like domain 2, triacylglycerol lipase)
- PNPLA3 (patatin like domain 3, 1-acylglycerol-3-phosphate O-acyltransferase)
- PNPLA4 (patatin like domain 4, phospholipase and triacylglycerol lipase)
- PRKCA (protein kinase C alpha)
- PRKCB (protein kinase C beta)
- PRKCD (protein kinase C delta)
- PRKCE (protein kinase C epsilon)
- PRKCG (protein kinase C gamma)
- PRKCH (protein kinase C eta)
- PRKCI (protein kinase C iota)
- PRKCQ (protein kinase C theta)
- PRKCZ (protein kinase C zeta)
- PRKD1 (protein kinase D1)
- PRKD2 (protein kinase D2)
- PRKD3 (protein kinase D3)
- RAF1 (Raf-1 proto-oncogene, serine/threonine kinase)
- RAPGEF2 (Rap guanine nucleotide exchange factor 2)
- RASGRP1 (RAS guanyl releasing protein 1)
- RASGRP2 (RAS guanyl releasing protein 2)
- RASGRP4 (RAS guanyl releasing protein 4)
- RASSF1 (Ras association domain family member 1)
- ROCK1 (Rho associated coiled-coil containing protein kinase 1)
- ROCK2 (Rho associated coiled-coil containing protein kinase 2)
- SGMS1 (sphingomyelin synthase 1)
- SGMS2 (sphingomyelin synthase 2)
- SLC27A1 (solute carrier family 27 member 1)
- STAC3 (SH3 and cysteine rich domain 3)
- TNS2 (tensin 2)
- TRPC3 (transient receptor potential cation channel subfamily C member 3)
- TRPC6 (transient receptor potential cation channel subfamily C member 6)
- TRPC7 (transient receptor potential cation channel subfamily C member 7)
- UNC13A (unc-13 homolog A)
- UNC13B (unc-13 homolog B)
- UNC13C (unc-13 homolog C)
- VAV2 (vav guanine nucleotide exchange factor 2)
- VAV3 (vav guanine nucleotide exchange factor 3)
